Compound: Fenobam
Species: Homo sapiens
Database: DSigDB
Evidence: PubChem bioassay activity

Targets (2):
- AHR (aryl hydrocarbon receptor): Potency 1.6785 uM; AhR Potency (uM) 1.67855 uM; AhR Potency (uM) 18.8336 uM; Potency 26.6032 uM
- ESR1 (estrogen receptor 1): Potency 5.308 uM; Potency 29.8493 uM
